Organism: Homo sapiens
Source: Enrichr library Virus-Host PPI P-HIPSTer 2020
Set type: human proteins that interact, or are predicted to interact, with a virus or viral protein
Resource: http://phipster.org/

Genes (15):
CMAS SRC UBD UBC ATM STAT1 B2M NMT1 RAD23B GRB2 HLA-DMA STAT3 EIF2AK2 EGFR SQSTM1

Gene list: Enterovirus H capsid protein VP4
